Organism: Homo sapiens
Source: DisGeNET, all sources
Class: Neoplastic Process

Score 0.3 or more (33):
EGFR, TP53, FGFR2, PIK3CA, BCL2L1, ERBB3, RAD51, RARB, XRCC3, AREG, BCL2, CEBPA, CSF3, CYLD, DPYD, ERBB2, FAT1, FGFR1, GPX1, GRP, MAL, PIK3CB, MAPK1, MAPK3, STAT6,
TGFA, TYMS, UROD, VEGFA, BAP1, APOBEC3B, PRAME, CDC73

Score 0.1 to 0.3 (7):
ADH1B, ADH7, FOXE1, HABP2, MINPP1, NAA25, HELQ

Score below 0.1, mostly text-mined (84):
- IL6 (interleukin 6)
- PTGS2 (prostaglandin-endoperoxide synthase 2)
- AHR (aryl hydrocarbon receptor)
- CCND1 (cyclin D1)
- CA9 (carbonic anhydrase 9)
- CYP1A1 (cytochrome P450 family 1 subfamily A member 1)
- IL13 (interleukin 13)
- PTGS1 (prostaglandin-endoperoxide synthase 1)
- RRM2 (ribonucleotide reductase regulatory subunit M2)
- STAT3 (signal transducer and activator of transcription 3)
- XRCC1 (X-ray repair cross complementing 1)
- NAT2 (N-acetyltransferase 2)
- ALDH1A1 (aldehyde dehydrogenase 1 family member A1)
- AR (androgen receptor)
- B2M (beta-2-microglobulin)
- BMI1 (BMI1 proto-oncogene, polycomb ring finger)
- BRCA1 (BRCA1 DNA repair associated)
- BRAF (B-Raf proto-oncogene, serine/threonine kinase)
- CD4 (CD4 molecule)
- CD44 (CD44 molecule (IN blood group))
- CYP1B1 (cytochrome P450 family 1 subfamily B member 1)
- DDIT3 (DNA damage inducible transcript 3)
- DSG3 (desmoglein 3)
- EGF (epidermal growth factor)
- EIF4E (eukaryotic translation initiation factor 4E)
- EPAS1 (endothelial PAS domain protein 1)
- EPHB3 (EPH receptor B3)
- EPO (erythropoietin)
- EPOR (erythropoietin receptor)
- FGFR4 (fibroblast growth factor receptor 4)
- GJB2 (gap junction protein beta 2)
- GNAS (GNAS complex locus)
- GSTM1 (glutathione S-transferase mu 1)
- GSTP1 (glutathione S-transferase pi 1)
- HIF1A (hypoxia inducible factor 1 subunit alpha)
- HLA-C (major histocompatibility complex, class I, C)
- HLCS (holocarboxylase synthetase)
- IGF1 (insulin like growth factor 1)
- IGF1R (insulin like growth factor 1 receptor)
- IGFBP3 (insulin like growth factor binding protein 3)
- IL2RA (interleukin 2 receptor subunit alpha)
- IL13RA2 (interleukin 13 receptor subunit alpha 2)
- KDR (kinase insert domain receptor)
- MET (MET proto-oncogene, receptor tyrosine kinase)
- MKI67 (marker of proliferation Ki-67)
- MLH1 (mutL homolog 1)
- ABCC1 (ATP binding cassette subfamily C member 1 (ABCC1 blood group))
- MSH2 (mutS homolog 2)
- MTR (5-methyltetrahydrofolate-homocysteine methyltransferase)
- MTRR (5-methyltetrahydrofolate-homocysteine methyltransferase reductase)
- NME1 (NME/NM23 nucleoside diphosphate kinase 1)
- NOS2 (nitric oxide synthase 2)
- FURIN (furin, paired basic amino acid cleaving enzyme)
- PCYT1A (phosphate cytidylyltransferase 1A, choline)
- MAPK6 (mitogen-activated protein kinase 6)
- RAD17 (RAD17 checkpoint clamp loader component)
- ROBO1 (roundabout guidance receptor 1)
- S100A2 (S100 calcium binding protein A2)
- SDHC (succinate dehydrogenase complex subunit C)
- STAT5A (signal transducer and activator of transcription 5A)
- STAT5B (signal transducer and activator of transcription 5B)
- TCF21 (transcription factor 21)
- ICAM5 (intercellular adhesion molecule 5)
- TNF (tumor necrosis factor)
- TP53BP1 (tumor protein p53 binding protein 1)
- VIM (vimentin)
- IFITM1 (interferon induced transmembrane protein 1)
- DLGAP1 (DLG associated protein 1)
- GJB6 (gap junction protein beta 6)
- HPSE (heparanase)
- BBC3 (BCL2 binding component 3)
- TMEM97 (transmembrane protein 97)
- ING4 (inhibitor of growth family member 4)
- TLR7 (toll like receptor 7)
- CYCS (cytochrome c, somatic)
- ING3 (inhibitor of growth family member 3)
- MRPL11 (mitochondrial ribosomal protein L11)
- ABCC10 (ATP binding cassette subfamily C member 10)
- MIR148A (microRNA 148a)
- MIR204 (microRNA 204)
- MIR210 (microRNA 210)
- MTRNR2L12 (MT-RNR2 like 12 (pseudogene))
- HOTAIRM1 (HOXA transcript antisense RNA, myeloid-specific 1)
- CERNA3 (competing endogenous lncRNA 3 for miR-645)

Disease: Head and Neck Neoplasms
UMLS: C0018671
